Organism: Xenopus laevis
Source: Alliance of Genome Resources disease annotations
Evidence codes: IEA electronic annotation

Associated genes (2):
- dhrs3.L (dehydrogenase/reductase (SDR family) member 3 L homeolog): implicated via orthology, IEA based on DHRS3 (Hsa)
- dhrs3.S (dehydrogenase/reductase (SDR family) member 3 S homeolog): implicated via orthology, IEA based on DHRS3 (Hsa)

Disease: craniosynostosis-scoliosis syndrome
A vitamin metabolic disorder characterized by coronal craniosynostosis and thoracolumbar scoliosis, in association with facial dysmorphisms including midface hypoplasia and hypertelorism, and congenital heart disease, mostly atrial septal defect that has material basis in homozygous mutation in the DHRS3 gene on chromosome 1p36, resulting in pathological excess of plasma retinoic acid.
Identifier: DOID:0070691
Synonyms: CRSS
Parent terms: is a vitamin metabolic disorder; is a autosomal recessive disease; is a scoliosis; is a craniosynostosis
